Relations of Homo sapiens PRXL2C in curated interaction databases, through Pathway Commons

PRXL2C interacts with ELAVL1 (BioGRID) [PMID 19322201]; PICK1 (IntAct/BioGRID) [PMID 26186194, 28514442, 33961781].